Organism: Homo sapiens
Source: Harmonizome dataset HMDB Metabolites of Enzymes
Set type: metabolite
Association: protein-metabolite associations by manual literature curation
Measurement: association by literature curation

Genes (34):
DGAT2, LIPA, APOA5, CPT1A, LPL, PNLIPRP2, MTTP, APOA4, PNPLA3, CEL, CPT1B, MOGAT1, LIPF, LIPC, MOGAT2, DGAT1, PLB1, MGLL, APOB, CETP, CES1, APOE, LIPE, APOC3, CPT2,
CD36, PNLIPRP1, APOA1, PNLIP, P4HB, MOGAT3, PNPLA4, LIPG, SLC27A1

Gene set: TG(22:5(4Z,7Z,10Z,13Z,16Z)/20:0/22:5(7Z,10Z,13Z,16Z,19Z))
Link: http://www.hmdb.ca/metabolites/HMDB54946
